# Brain stem glioma childhood

Organism: Homo sapiens
Source: Enrichr library Rare Diseases GeneRIF Gene Lists
Set type: genes associated with a disease
Resource: https://www.ncbi.nlm.nih.gov/gene/about-generif

Genes (46):
- HIF1A (hypoxia inducible factor 1 subunit alpha)
- EFNB1 (ephrin B1)
- PROM1 (prominin 1)
- HUWE1 (HECT, UBA and WWE domain containing E3 ubiquitin protein ligase 1)
- EPHB2 (EPH receptor B2)
- SOX9 (SRY-box transcription factor 9)
- MIR142 (microRNA 142)
- SHH (sonic hedgehog signaling molecule)
- BMI1 (BMI1 proto-oncogene, polycomb ring finger)
- H3C2 (H3 clustered histone 2)
- FOXG1 (forkhead box G1)
- PPM1D (protein phosphatase, Mg2+/Mn2+ dependent 1D)
- NOTCH1 (notch receptor 1)
- EGFR (epidermal growth factor receptor)
- ABCB1 (ATP binding cassette subfamily B member 1)
- CASP8 (caspase 8)
- GNAS (GNAS complex locus)
- GSTM1 (glutathione S-transferase mu 1)
- GRK5 (G protein-coupled receptor kinase 5)
- PDLIM1 (PDZ and LIM domain 1)
- CYP1A1 (cytochrome P450 family 1 subfamily A member 1)
- HOXB4 (homeobox B4)
- TGFB1 (transforming growth factor beta 1)
- ASPM (assembly factor for spindle microtubules)
- MYC (MYC proto-oncogene, bHLH transcription factor)
- NF2 (NF2, moesin-ezrin-radixin like (MERLIN) tumor suppressor)
- NUCLEOLIN (nucleolin multifunctional protein)
- CXCR4 (C-X-C motif chemokine receptor 4)
- MYCN (MYCN proto-oncogene, bHLH transcription factor)
- RASSF1 (Ras association domain family member 1)
- FBXW7 (F-box and WD repeat domain containing 7)
- SERPINE2 (serpin family E member 2)
- H3-3A (H3.3 histone A)
- ACVR1 (activin A receptor type 1)
- BRCA2 (BRCA2 DNA repair associated)
- CCND1 (cyclin D1)
- NGFR (nerve growth factor receptor)
- OTX2 (orthodenticle homeobox 2)
- EZH2 (enhancer of zeste 2 polycomb repressive complex 2 subunit)
- TERT (telomerase reverse transcriptase)
- CDKN2A (cyclin dependent kinase inhibitor 2A)
- HOXA10 (homeobox A10)
- SMAD3 (SMAD family member 3)
- BTG2 (BTG anti-proliferation factor 2)
- HIC1 (HIC ZBTB transcriptional repressor 1)
- REST (RE1 silencing transcription factor)
